TG(18:3(6Z,9Z,12Z)/18:2(9Z,12Z)/20:2n6)
Homo sapiens, Harmonizome dataset HMDB Metabolites of Enzymes

Link: http://www.hmdb.ca/metabolites/HMDB53056
Set type: metabolite
Association: protein-metabolite associations by manual literature curation
Measurement: association by literature curation

Genes (34):
- MGLL (monoglyceride lipase)
- PNPLA3 (patatin like domain 3, 1-acylglycerol-3-phosphate O-acyltransferase)
- CPT1A (carnitine palmitoyltransferase 1A)
- DGAT1 (diacylglycerol O-acyltransferase 1)
- LIPE (lipase E, hormone sensitive type)
- CD36 (CD36 molecule (CD36 blood group))
- CES1 (carboxylesterase 1)
- LPL (lipoprotein lipase)
- SLC27A1 (solute carrier family 27 member 1)
- APOB (apolipoprotein B)
- PNLIP (pancreatic lipase)
- MTTP (microsomal triglyceride transfer protein)
- LIPA (lipase A, lysosomal acid type)
- CPT1B (carnitine palmitoyltransferase 1B)
- APOE (apolipoprotein E)
- PNLIPRP1 (pancreatic lipase related protein 1)
- APOA1 (apolipoprotein A1)
- LIPG (lipase G, endothelial type)
- MOGAT3 (monoacylglycerol O-acyltransferase 3)
- CPT2 (carnitine palmitoyltransferase 2)
- APOA5 (apolipoprotein A5)
- P4HB (prolyl 4-hydroxylase subunit beta)
- MOGAT1 (monoacylglycerol O-acyltransferase 1)
- APOA4 (apolipoprotein A4)
- LIPF (lipase F, gastric type)
- APOC3 (apolipoprotein C3)
- CEL (carboxyl ester lipase)
- PLB1 (phospholipase B1)
- DGAT2 (diacylglycerol O-acyltransferase 2)
- LIPC (lipase C, hepatic type)
- PNPLA4 (patatin like domain 4, phospholipase and triacylglycerol lipase)
- CETP (cholesteryl ester transfer protein)
- PNLIPRP2 (pancreatic lipase related protein 2 (gene/pseudogene))
- MOGAT2 (monoacylglycerol O-acyltransferase 2)
